# gga-miR-1467-3p

Organism: Gallus gallus
Source: miRDB v6.0
Method: targets predicted by MirTarget, scored from 50 to 100; a score above 80 is most likely real

Predicted targets, score 80 to 90 (57):
- CDCP1 (CUB domain containing protein 1)
- PNN (pinin, desmosome associated protein)
- FADS1 (fatty acid desaturase 1)
- PAK2 (p21 (RAC1) activated kinase 2)
- MBD4 (methyl-CpG binding domain 4, DNA glycosylase)
- KAT6B (lysine acetyltransferase 6B)
- ARVCF (armadillo repeat gene deleted in velocardiofacial syndrome)
- MGAT4B (alpha-1,3-mannosyl-glycoprotein 4-beta-N-acetylglucosaminyltransferase B)
- SOWAHA (sosondowah ankyrin repeat domain family member A)
- SYNJ1 (synaptojanin 1)
- PDK3 (pyruvate dehydrogenase kinase 3)
- IRX2 (iroquois homeobox 2)
- ALPI (alkaline phosphatase, intestinal)
- CHST9 (carbohydrate sulfotransferase 9)
- ENTPD2L (ectonucleoside triphosphate diphosphohydrolase 2 like)
- ASIC1 (acid sensing ion channel subunit 1)
- LATS2 (large tumor suppressor kinase 2)
- PPM1J (protein phosphatase, Mg2+/Mn2+ dependent 1J)
- BMP2K (BMP2 inducible kinase)
- SMAP1 (small ArfGAP 1)
- ACTR1A (ARP1 actin-related protein 1 homolog A, centractin alpha)
- LOC424740 (uncharacterized LOC424740)
- LOC428335 (hyperpolarization activated cyclic nucleotide-gated potassium channel 2)
- IGDCC3 (immunoglobulin superfamily DCC subclass member 3)
- KCTD10 (potassium channel tetramerization domain containing 10)
- MXRA7 (matrix remodeling associated 7)
- PRLHR2 (prolactin releasing peptide receptor-like)
- PRCC (papillary renal cell carcinoma (translocation-associated))
- ST8SIA3L (ST8 alpha-N-acetyl-neuraminide alpha-2,8-sialyltransferase 3 like)
- ING2 (inhibitor of growth family member 2)
- NMBR (neuromedin B receptor)
- KDR (kinase insert domain receptor)
- CDKN3 (cyclin dependent kinase inhibitor 3)
- ZBTB41 (zinc finger and BTB domain containing 41)
- NCOA2 (nuclear receptor coactivator 2)
- CTIF (CBP80/20-dependent translation initiation factor)
- PAK1 (p21 (RAC1) activated kinase 1)
- FBXL15 (F-box and leucine rich repeat protein 15)
- SLITRK5 (SLIT and NTRK like family member 5)
- TCP11X2 (t-complex 11 family X2)
- LOC107055396 (WAS/WASL-interacting protein family member 3-like)
- RREB1 (ras responsive element binding protein 1)
- ARID2 (AT-rich interaction domain 2)
- SALL3 (spalt like transcription factor 3)
- NCOA4 (nuclear receptor coactivator 4)
- KIF3A (kinesin family member 3A)
- SLC12A7 (solute carrier family 12 member 7)
- CLCN3 (chloride voltage-gated channel 3)
- ZBTB18 (zinc finger and BTB domain containing 18)
- SMC1B (structural maintenance of chromosomes 1B)
- NIPA1 (non imprinted in Prader-Willi/Angelman syndrome 1)
- NMNAT1 (nicotinamide nucleotide adenylyltransferase 1)
- PRDM16 (PR/SET domain 16)
- RAB21 (RAB21, member RAS oncogene family)
- SLU7 (SLU7 homolog, splicing factor)
- GALNT2 (polypeptide N-acetylgalactosaminyltransferase 2)
- CUL2 (cullin 2)

Predicted targets, score 90 to 100 (25):
- AMOTL1 (angiomotin like 1)
- BRD1 (bromodomain containing 1)
- CBFA2T3 (CBFA2/RUNX1 translocation partner 3)
- CDK6 (cyclin dependent kinase 6)
- CFAP221 (cilia and flagella associated protein 221)
- GREM2 (gremlin 2, DAN family BMP antagonist)
- JADE1 (jade family PHD finger 1)
- LIMO1 (LIM domain only 1)
- LONRF3 (LON peptidase N-terminal domain and ring finger 3)
- MZT1 (mitotic spindle organizing protein 1)
- PDE10A (phosphodiesterase 10A)
- PRIMPOL (primase and DNA directed polymerase)
- RAB41 (RAB41, member RAS oncogene family)
- RBSN (rabenosyn, RAB effector)
- RNF170 (ring finger protein 170)
- SEC23A (Sec23 homolog A, coat complex II component)
- SHISA2 (shisa family member 2)
- SLC35E4 (solute carrier family 35 member E4)
- SLC4A8 (solute carrier family 4 member 8)
- SPPL3 (signal peptide peptidase like 3)
- TIMM23 (translocase of inner mitochondrial membrane 23)
- UBR3 (ubiquitin protein ligase E3 component n-recognin 3 (putative))
- VGLL2 (vestigial like family member 2)
- WDR12 (WD repeat domain 12)
- WEE1 (WEE1 G2 checkpoint kinase)

Transcript models since retired from RefSeq, score 80 or more (49):
XM_015280426, XM_015280856, XM_015288303, XM_015280430, XM_015275169, XM_015302242, XM_015277403, XM_015280432, XM_015293739, XM_015276141, XM_015290845, XM_015301230, XM_015288302, XM_015297810, XM_015290852, XM_015290848, XM_015276139, XM_015285922, XM_015294029, XM_015293738, XM_015288465, XM_015275840, XM_015275164, XM_015276140, XM_015276144,
XM_015276145, XM_015282837, XM_015300383, XM_015285054, XM_004941019, XM_004944731, XM_015300384, XM_015281338, XM_015276148, XM_015293930, XM_422361, XM_015283954, XM_015277407, XM_015299252, XM_015276143, XM_015292024, XM_015288466, XM_015276149, XM_015290853, XM_015275159, XM_015290847, XM_015286221, XM_015275161, XM_015275168
